# cranial nerve development (GO:0021545)

Organism: Danio rerio
Source: FishEnrichr library GO Biological Process 2018
Set type: genes annotated to a Gene Ontology biological process

Genes (21):
rtn4b dlx4b hoxb1a tncb six3a gli1 rtn4a tbx5a fgf5 dlx3b vax1 mib1 rb1 lhx2b vax2 tbx5b nes six3b gmds cdh4 foxi1
